# Surfactant Dysfunction

Organism: Homo sapiens
Source: Rat Genome Database disease ontology annotations
Evidence codes: IAGP association of genotype and phenotype

Genes annotated directly (3):
- ABCA3 (ATP binding cassette subfamily A member 3): IAGP from ClinVar; IAGP from ClinVar PMID:15044640; IAGP from ClinVar PMID:15976379; 10 more
- SFTPB (surfactant protein B): IAGP from ClinVar PMID:11076040; IAGP from ClinVar PMID:24033266; IAGP from ClinVar PMID:25741868; 1 more
- SFTPC (surfactant protein C): IAGP from ClinVar; IAGP from ClinVar PMID:11893657; IAGP from ClinVar PMID:14735158; 6 more

Identifier: DOID:9003953
Synonyms: Interstitial Lung Disease Due To Surfactant Deficiency; Pulmonary Surfactant Metabolism Dysfunction; Surfactant Metabolism Deficiency
Parent terms: is a interstitial lung disease
